# UCA codon-amino acid adaptor activity

Organism: Drosophila melanogaster
Source: Gene Ontology annotations
Aspect: molecular function
Evidence codes: ISM sequence model

A triplet codon-amino acid adaptor activity that recognizes a UCA codon.

Genes annotated directly (3):
- mt:tRNA:Ser-TGA (mitochondrial transfer RNA:Serine-TGA): enables, ISM PMID:18957446
- tRNA:Ser-TGA-1-1 (transfer RNA:Serine-TGA 1-1): enables, ISM PMID:26673694
- tRNA:Ser-TGA-2-1 (transfer RNA:Serine-TGA 2-1): enables, ISM PMID:26673694

Identifier: GO:0033407
Synonyms: TCA codon-amino acid adaptor activity
Parent terms: is a triplet codon-amino acid adaptor activity
